ligand-gated channel activity
Bos taurus, Gene Ontology annotations

Enables the transmembrane transfer of a solute by a channel that opens when a specific ligand has been bound by the channel complex or one of its constituent parts.

Identifier: GO:0022834
Parent terms: is a gated channel activity
Child terms with annotated genes: ligand-gated monoatomic ion channel activity (161); transmitter-gated channel activity (55); monoatomic ion-gated channel activity (26); ATP-gated ion channel activity (9); intracellularly calcium-gated channel activity (12)
Aspect: molecular function
Evidence codes: ISS sequence or structural similarity

Genes annotated directly (1):
- KCNK1 (potassium two pore domain channel subfamily K member 1): enables, ISS

Further genes annotated to more specific terms (161):
CHRNB4, BEST2, CNGA3, BEST4, CHRNA10, KCNMA1, KCNN3, LOC784768, RYR3, CNGA4, KCNJ12, GABRG2, TMEM63A, TRPV1, HCN4, SCNN1B, TTYH1, KCNN4, GABRE, A0AAA9S9T4, GLRA3, SCNN1A, KCNMB3, HTR3A, ITPR2,
GABRQ, GABRP, GRIA3, KCNT1, CNGA1, GABRA1, ASIC3, ASIC4, KCNJ2, HTR3C, ITPR1, KCNMB4, CHRNA9, SLC17A7, TMEM63C, CHRNA6, PKD2L1, GRIN2D, GRIN3B, HCN1, GABRG1, GRIN1, TPCN1, GRIN2C, CLCA1,
KCNN2, CATSPER2, GABRA6, GABRB1, ITGAE, SCNN1D, TRPA1, KCNH2, P2RX6, CHRNG, TMEM63B, TRPM8, ASIC1, TRPM4, TRPM2, CHRNB2, GLRA1, ITPR3, CNGB3, CNGB1, GABRA4, KCNJ6, KCNJ13, GABRR2, ASIC2,
CLCA4, CHRNA5, ANO10, GRIK1, KCNN1, HTR3B, PKD1L3, CLCA2, KCNJ16, ANO5, ANO1, CHRNA2, GRIA4, KCNT2, GRIA2, CCDC51, TPCN2, BEST3, KCNJ14, GABRA3, CHRNA3, KCNMB2, CHRNB3, KCNJ11, GRIK5,
GRIN2B, GLRA4, GABRA5, P2RX2, KCNH7, HCN2, CHRNA1, CHRNA7, GABRA2, LOC616094, GABRD, GRIK4, GRIN2A, CALHM1, CATSPER4, GABRB2, CHRNE, GRIN3A, CLCA3, CATSPER1, ANO8, GRIK3, CNGA2, LOC112441549, GABRG3,
ANO2, GABRR3, GRID1, MCOLN1, KCNMB1, KCNJ9, P2RX7, SCNN1G, GLRB, AQP1, KCNJ3, KCNH3, PACC1, KCNJ10, CHRNB1, RYR1, KCNJ5, CFTR, KCNJ4, GRID2, A0AAF6YHR7, P2RX1, P2RX4, KCNJ8, RYR2,
CHRND, KCNJ1, GRIA1, CHRNA4, KCNK18, ASIC5, ZACN, P2RX3, KCNJ15, GABRB3, TRPM5
